# PD182992

Organism: Homo sapiens
Source: Probes & Drugs

Targets (4):
- MAPK14 (mitogen-activated protein kinase 14): biochemical pActivity 5.41
- LCK (LCK proto-oncogene, Src family tyrosine kinase): biochemical pActivity 7.03
- JAK3 (Janus kinase 3): biochemical pActivity 5.01
- KDR (kinase insert domain receptor): biochemical pActivity 5.3
